Organism: Mus musculus
Source: miEAA, miRBase Seed family mature

microRNAs (1):
- mmu-miR-7075-3p

microRNA set: AACCAUG
